Organism: Drosophila melanogaster
Source: FlyEnrichr library GO Biological Process GeneRIF
Set type: genes linked to the term through PubMed papers that mention both

Genes (10):
Chro, dlp, Myc, His2Av, piwi, asf1, Gas41, His3.3A, Top2, hth

Gene set: heterochromatin assembly (GO:0031507)
